Ursus thibetanus mupinensis: curated Gene Ontology annotations
Source: UniProt-GOA
Evidence codes: ISS sequence or structural similarity

calcium ion binding (molecular function, GO:0005509)
- TNNC1 (Troponin C, slow skeletal and cardiac muscles): enables, ISS
